Organism: Caenorhabditis elegans
Source: WormEnrichr library RNAi Phenotypes WormBase 2018
Set type: genes associated with a phenotype

Genes (46):
gex-2 xpo-1 rba-1 hmp-1 F11C7.6 skn-1 sknr-1 src-1 lev-11 lrr-1 cye-1 arx-2 let-413 abi-1 rpn-8 neg-1 lin-53 lin-12 crb-1 mom-2 gld-2 end-3 wrm-1 end-1 ulp-2
dlg-1 pos-1 elt-2 ire-1 act-5 frk-1 erm-1 pek-1 clec-178 lit-1 gld-3 hda-1 mig-5 pop-1 cbp-1 tap-1 xbp-1 rev-1 apr-1 dsh-2 mom-5

Gene list: intestinal development variant WBPhenotype:0000708
